Organism: Homo sapiens
Source: ChEA3 tissue library, adipose
Content: genes co-expressed with the factor in samples of this tissue

Co-expressed genes (300):
RPSAP64, RP11-350D23.4, RP11-235G24.2, RP6-149D17.1, RP11-468N14.11, BSNDP1, RP11-432M8.3, GLUD1P4, OR8K4P, OR5BR1P, RPL7P2, OR4K15, HNRNPCL3, RP5-837M10.1, CLCP1, IGHV3-32, RP4-666O22.3, RP11-432M8.2, FOXN4, OR4C9P, RP11-78E6.1, RP11-1E1.2, OR5M14P, MTND1P20, TMEM174,
TAAR5, RPL6P12, GGT6, RP11-506B6.5, FAM218BP, HIGD1AP6, RP11-728D14.6, OR4C4P, CUBNP2, OR4H12P, TOMM22P6, RP11-304C16.2, RP11-468N14.5, PCMTD1P7, IAPP, CASR, PRSS3P1, CTD-2320J21.1, SYTL1, AC068831.17, PRSS3P5, VTCN1, RP11-633G11.1, SLC30A2, OVOL2,
SCGB2A1, RP11-680E19.2, RP11-709P2.1, KCNK16, GUCA1C, TMPRSS2, RP11-41L14.1, PTF1A, CTRC, PPY, ACTR3BP4, NR0B2, CELP, KLK1, AQP12A, CHRM3, PNLIPRP1, AMY2A, SERPINA4, CPB1, IL22RA1, REG1CP, CFTR, RP11-331F4.4, GCG,
KIRREL2, SLC39A5, CELA2A, SPINK1, SST, PRSS3P2, CELA2B, SYCN, AQP12B, PNLIPRP2, GP2, REG3G, INS, CELA3A, PRSS1, PNLIP, REG1B, HPN, REG1A, CLPS, CTRB2, CTRB1, PLA2G1B, GOLT1A, PRSS2,
CEL, CPA2, CELA3B, CPA1, SLC35F3, RBPJL, BHLHA15, GJB1, SERPINI2, CUZD1, AQP8, KIF12, OLFM4, CLDN10, FOXA3, BICDL2, PDIA2, GSTA2, GNMT, FGL1, AKR7A3, RP11-569D9.5, TMEM125, CTRL, CD24,
ALDOB, LEFTY1, SERPINA3, GLS2, PRODH2, CRB3, CRYBA2, AMBP, ARHGAP19-SLIT1, RP11-407N17.3, CHGA, TRPV6, PRR15L, MNX1, CLDN4, G6PC2, TMEM52, BRSK2, FAAH2, SFRP5, DPEP1, OR2L5, RAP1GAP, CAMSAP3, KCNJ11,
BSPRY, AC243734.1, CFC1, TMED11P, LRRC37A12P, GATM, MSANTD2P1, CLDN3, PKHD1, VN1R51P, C9orf57, KDF1, MFSD6L, PRSS8, ALB, HGD, LARGE2, EPO, ELF3, EPCAM, SLC30A8, PROM1, NPHS1, CTD-2613O8.1, SERPINA6,
AP000563.2, C10orf120, RORC, RP11-206P5.2, HNF1A, LLGL2, SYT6, RP11-68D16.2, BTG2, GC, ERICH5, KIF1A, FAM3B, KCNJ16, TBC1D30, HTR3A, DUX4L16, MYLK2, CBLC, KLF18, ARHGDIG, TACSTD2, CTD-3051L14.13, KRTCAP3, PGGHG,
RHOV, NRTN, SMIM22, REG4, FXYD2, HABP2, TM4SF4, TMC4, WNK2, SPSB4, PRSS16, ELAPOR1, ELMO3, GAPDHP59, TECPR1, ANKRD22, HMGN1P28, RAB25, OPN1LW, UGT2B15, BNIP5, CDX2, RP13-395E19.4, AC006427.2, RFX6,
CHDH, MTND2P20, RP11-277E18.2, SPINT1, C1orf210, SCML2P1, PDX1, RIMBP2, SLC43A1, OR52M2P, RBP1, AP1M2, ABCC8, SLC5A2, LINC00328-2P, PAIP2B, OR11G1P, REG3A, SDAD1P4, TPRN, F11, LAD1, TTR, CTNND2, FGFR3,
SHISAL2B, SYBU, NKX6-1, TMED6, A1CF, PRKACG, HNF4G, GRB7, RBBP8NL, NEFMP1, BECN2, EGF, TRIM50, OR4C48P, CCDC187, RP11-424E7.6, AL023875.1, ITIH4, SDHDP1, IMPA2, CLDN7, MAT1A, RP11-395L14.13, HEYL, ERP27,
CHGB, COMTD1, ERO1B, SHC2, UNC5CL, ILDR1, CTSLP6, NPM2, CHMP4C, OR51H2P, MORF4L1P5, CDH1, FA2H, NEURL3, KRT8, MED6P1, RP11-719K4.3, C1orf116, SLC20A1P3, OR5AS1, INSM1, BTNL3, PCSK1N, IGHV3-75, CELF3

Transcription factor: NKX6-3 (NK6 homeobox 3)
